Compound: NNC-55-0396 free base
Species: Homo sapiens
Database: Probes & Drugs

Targets (13):
- CATSPER1 (cation channel sperm associated 1): inhibitor; biochemical pActivity 5.7
- MAPT (microtubule associated protein tau): biochemical pActivity 4.7
- KMT2A (lysine methyltransferase 2A): biochemical pActivity 5.0
- CATSPER2 (cation channel sperm associated 2): inhibitor; biochemical pActivity 5.7
- CATSPER3 (cation channel sperm associated 3): inhibitor; biochemical pActivity 5.7
- CATSPER4 (cation channel sperm associated 4): inhibitor; biochemical pActivity 5.7
- ALDH1A1 (aldehyde dehydrogenase 1 family member A1): biochemical pActivity 4.5
- MEN1 (menin 1): biochemical pActivity 5.0
- CACNA1B (calcium voltage-gated channel subunit alpha1 B): cellular pActivity 4.88
- FBXO3 (F-box protein 3): biochemical pActivity 4.7
- CACNA1H (calcium voltage-gated channel subunit alpha1 H): cellular pActivity 5.11
- RORC (RAR related orphan receptor C): biochemical pActivity 4.47
- FFP: biochemical pActivity 4.35
